Organism: Bos taurus
Source: Gene Ontology annotations
Aspect: molecular function
Evidence codes: IBA biological aspect of ancestor; IEA electronic annotation

Genes annotated directly (3):
- B3GNT9 (UDP-GlcNAc:betaGal beta-1,3-N-acetylglucosaminyltransferase 9): enables, IBA
- B3GNT6 (UDP-GlcNAc:betaGal beta-1,3-N-acetylglucosaminyltransferase 6): enables, IBA
- B3GNT7 (UDP-GlcNAc:betaGal beta-1,3-N-acetylglucosaminyltransferase 7): enables, IBA

Genes annotated directly: enables, IEA (18):
GLT8D1, GLT8D2, LARGE1, LARGE2, LOC100138004, LOC100138908, LOC100140261, LOC100296421, LOC525484, LOC530553, LOC540544, LOC615303, LOC781988, UGT1A1, UGT2A1, UGT2B10, UGT3A2, UGT8

Further genes annotated to more specific terms (106):
MGAT5B, GXYLT1, B3GNT2, GYS1, GCNT4, MGAT4C, XYLT1, GALNT14, PLOD3, EXT2, GALNT9, HEXA, GALNT18, MGAT4A, C1GALT1, GALNT13, GALNT2, MGAT4D, CHSY1, MGAT4E, EXT1, MFNG, LOC107132045, GXYLT2, B4GALT5,
COLGALT2, B4GALNT4, GALNT5, B3GNT8, XYLT2, GALNTL6, E1B8W6, B3GAT3, EOGT, B4GALNT3, RFNG, B4GALT2, GALNT15, MGAT1, GCNT3, RXYLT1, MGAT5, B3GAT1, GYS2, B3GALT1, MGAT2, POMGNT2, GYG2, HAS3, GALNT7,
CHPF2, LALBA, POMGNT1, GALNT10, B4GALT3, GALNT6, GYG1, GALNT12, HAS2, GGTA1, MGAT4B, UGGT2, B4GALT6, MGAT3, CSGALNACT1, GALNT1, GCNT1, B3GNT5, DERPC, MGAT4F, GALNT3, OGT, F6QK68, CSGALNACT2, HAS1,
XXYLT1, B3GNT3, B4GALNT2, B4GALT1, B3GALNT2, A4GALT, ALG5, GCNT2, B3GLCT, B3GAT2, UGCG, PIGA, LFNG, EXTL3, B4GAT1, A0A3Q1MBJ2, B4GALT4, EXTL1, CHSY3, GALNT11, B3GNT4, COLGALT1, EXTL2, POGLUT2, B3GALT6,
GALNT16, POGLUT1, GALNT17, GALNT8, CHPF, UGGT1

GO term: UDP-glycosyltransferase activity
Catalysis of the transfer of a glycosyl group from a UDP-sugar to a small hydrophobic molecule.
Identifier: GO:0008194
Parent terms: is a glycosyltransferase activity
Child terms with annotated genes: acetylglucosaminyltransferase activity (39); acetylgalactosaminyltransferase activity (27); glucuronosyltransferase activity (26); UDP-galactosyltransferase activity (17); UDP-glucosyltransferase activity (13); UDP-xylosyltransferase activity (8); hyaluronan synthase activity (4)
